Disease: platelet-type bleeding disorder 11
Species: Rattus norvegicus
Database: Rat Genome Database disease ontology annotations
Description: A blood platelet disease characterized by autosomal recessive inheritance of mild to moderate bleeding and defective platelet activation and aggregation in response to collagen that has material basis in compound heterozygous mutation in the GP6 gene on chromosome 19q13.
Identifier: DOID:0111057
Synonyms: BDPLT11; GLYCOPROTEIN VI DEFICIENCY; GP6-related condition; GP VI deficiency
Parent terms: is a autosomal recessive disease; is a blood platelet disease; is a Inherited Blood Coagulation Disease; is a Hemorrhage
Evidence codes: ISO sequence orthology

Genes annotated directly (1):
- Gp6 (glycoprotein 6): ISO from OMIM; ISO from ClinVar PMID:19549989; ISO PMID:23815599
